Organism: Homo sapiens
Source: Enrichr library Rare Diseases AutoRIF Gene Lists
Set type: genes associated with a disease
Resource: https://amp.pharm.mssm.edu/geneshot/

Genes (41):
CD4, FGFR2, HP, KIF21B, EGF, MAL, NLRP3, CRP, PTPN22, CAPS2, F11, C2, CASP8, HLA-C, PSTPIP2, GAL, CAPS, IL18, C3, NCF4, TNF, TPO, NLRP12, PSTPIP1, CIC,
MEFV, PIP, LPIN2, PTH, NOD2, ACE, CDKAL1, TG, ICAM1, BCR, RPE, LRRK2, CASP1, C7, SH3BP2, HLA-B

Set: Synovitis acne pustulosis hyperostosis osteitis
